Organism: Saccharomyces cerevisiae S288C
Source: Gene Ontology annotations
Aspect: biological process
Evidence codes: IBA biological aspect of ancestor; IDA direct assay; IEA electronic annotation; IMP mutant phenotype; ISS sequence or structural similarity

Genes annotated directly (4):
- RIM1 (Rim1p): involved in, ISS PMID:1324172
- SUV3 (ATP-dependent RNA helicase SUV3): involved in, IMP PMID:21911497
- RNH1 (RNA-DNA hybrid ribonuclease): involved in, IBA
- MIP1 (DNA-directed DNA polymerase gamma MIP1): involved in, IDA PMID:12023279; IMP PMID:2684980; IEA; IBA

GO term: mitochondrial DNA replication
The process in which new strands of DNA are synthesized in the mitochondrion.
Identifier: GO:0006264
Synonyms: mtDNA replication; replication of mitochondrial DNA
Parent terms: is a DNA-templated DNA replication; is a mitochondrial DNA metabolic process
